Organism: Caenorhabditis elegans
Source: WormEnrichr library GO Molecular Function 2018
Set type: genes annotated to a Gene Ontology molecular function

Genes (275):
aak-1, aak-2, air-1, air-2, akt-1, akt-2, B0198.3, B0207.7, B0218.5, B0252.1, bub-1, C01C4.3, C03C10.2, C04G2.10, C05C12.1, C06E4.5, C08F8.6, C09D4.3, C14A4.13, C26E6.1, C27D6.11, C27D8.1, C28A5.6, C34B2.3, C38C3.4,
C44C10.7, C49C8.1, C50F4.10, C50H2.7, C55B7.10, C55C3.8, C56C10.6, C56G2.5, cam-1, cdc-7, cdk-4, cdk-5, chk-1, chk-2, chkr-2, csk-1, csnk-1, cst-1, cst-2, cya-1, cya-2, cyb-1, cyb-2.1, cyb-2.2, cyb-3,
cyd-1, cye-1, D2024.1, D2045.5, daf-2, dapk-1, dkf-1, dkf-2, dyf-5, E02H4.6, egl-15, F09A5.2, F09G2.1, F11E6.8, F14H3.12, F16B12.7, F22F1.2, F22H10.1, F23C8.8, F25F2.1, F26A1.3, F26A1.4, F28C10.3, F33D11.7, F35C11.3,
F36H12.9, F38E1.3, F39F10.2, F39F10.3, F41G3.5, F52B5.2, F52C12.6, F53C3.1, F59A6.4, F59E12.15, F59F5.3, famk-1, flor-1, flr-4, frk-1, gakh-1, gck-1, gck-2, gck-3, gck-4, gcn-2, gsk-3, H05L14.1, hasp-1, hasp-2,
hpo-11, ikke-1, ire-1, jkk-1, jnk-1, K02E10.7, K04C1.5, K06H7.8, K08H2.5, K09E4.1, K11C4.1, kgb-1, kin-15, kin-16, kin-18, kin-19, kin-20, kin-23, kin-29, kin-3, kin-30, kin-33, kin-34, kin-35, kin-36,
kin-4, kin-9, ksr-1, ksr-2, let-23, let-363, let-502, lin-18, lin-45, lit-1, lrk-1, M03C11.1, M05D6.1, M7.7, mak-1, max-2, mbk-2, mek-1, mek-2, mes-1, mig-15, mkk-4, mom-4, mop-25.1, mop-25.2,
mop-25.3, mpk-1, mps-1, mtk-1, nimk-1, nsy-1, old-1, old-2, pak-1, pak-2, par-1, par-4, pat-4, pct-1, pdk-1, pek-1, pig-1, pik-1, pink-1, pkc-1, pkc-2, pkc-3, pkn-1, plk-1, pmk-1,
pmk-3, prde-1, prk-1, prk-2, prpf-4, R02C2.1, R04A9.7, R09D1.12, R09D1.13, R10D12.10, R13H9.6, riok-2, riok-3, rsks-1, sad-1, san-1, sax-1, scd-2, sek-1, sek-3, sek-4, sek-5, sek-6, sel-5, sgk-1,
sma-6, smg-1, spe-55, spe-6, spk-1, src-1, strd-1, svh-2, T05A7.6, T05C12.1, T09B4.7, T11F8.4, T12C9.7, T15B12.2, T19D12.5, taf-1, tag-191, tag-344, tlk-1, tpa-1, ttbk-2.1, ttbk-2.2, ttbk-8.1, ttbk-8.2, txt-2,
unc-22, unc-51, unc-82, vab-1, ver-1, ver-3, ver-4, vps-15, vrk-1, VY10G11R.1, W02B12.12, W03A5.1, W03G9.5, W04B5.5, W04G5.10, W05G11.2, W06F12.3, W09C3.1, wee-1.1, wee-1.3, wnk-1, wrm-1, wts-1, Y105C5A.24, Y38E10A.8,
Y38H8A.4, Y39G8B.5, Y39G8C.2, Y43D4A.6, Y47G6A.13, Y48B6A.10, Y50D4B.6, Y60A3A.16, Y65B4A.9, Y69F12A.1, Y71F9AL.2, Y73B6A.1, zak-1, ZC373.3, ZC581.2, ZK177.2, ZK354.2, ZK354.6, ZK507.1, ZK507.3, ZK524.4, ZK596.2, ZK666.8, zyg-1, zyg-8

Set: protein kinase activity (GO:0004672)
